RAD21 (Homo sapiens): relations recorded in curated interaction databases

RAD21 interacts with AARSD1 (IntAct/BioGRID) [PMID 28514442, 33961781]; ACAT1 (BioGRID) [PMID 22145905]; ACTBL2 (IntAct/BioGRID) [PMID 28514442]; ACTR3 (BioGRID) [PMID 22145905]; ADAR (BioGRID) [PMID 31010829, 32433965]; AFG3L2 (BioGRID) [PMID 33961781]; AHSP (BioGRID) [PMID 22145905]; AIRE (IntAct/BioGRID) [PMID 20085707]; ALYREF (BioGRID) [PMID 22145905]; AMPD3 (BioGRID) [PMID 22145905]; ANAPC4 (BioGRID) [PMID 22145905]; ANKRD28 (IntAct/BioGRID) [PMID 24255178]; APEX1 (BioGRID) [PMID 34079125]; API5 (BioGRID) [PMID 22145905]; APOB (IntAct/BioGRID) [PMID 22145905, 26496610]; ARG1 (BioGRID) [PMID 22145905]; ARL5B (BioGRID) [PMID 33961781]; ARPC5 (IntAct/BioGRID) [PMID 28514442, 33961781]; AUH (BioGRID) [PMID 32877691]; AXL (IntAct/BioGRID) [PMID 35384245]; AZU1 (BioGRID) [PMID 22145905]; BAZ1A (BioGRID) [PMID 35831314]; BIRC3 (BioGRID) [PMID 30948266]; BMP1 (IntAct/BioGRID) [PMID 28514442, 33961781]; BRCA1 (BioGRID) [PMID 25184681, 34591612].
RAD21 interacts with BRCA2 (IntAct/BioGRID) [PMID 22293751]; BRD4 (BioGRID) [PMID 32416067]; C1QBP (BioGRID) [PMID 22145905]; C3 (BioGRID) [PMID 22145905]; C9orf78 (BioGRID) [PMID 35241646]; CAD (BioGRID) [PMID 22145905]; CALML3 (BioGRID) [PMID 22145905]; CALML5 (BioGRID) [PMID 22145905]; CAPN1 (BioGRID) [PMID 21876002, 22145905]; CASP7 (HPRD) [PMID 11875078]; CBR1 (BioGRID) [PMID 22145905]; CCAR2 (BioGRID) [PMID 22145905]; CCDC102B (IntAct/BioGRID) [PMID 28514442]; CCDC170 (BioGRID) [PMID 22145905]; CCDC7 (BioGRID) [PMID 22145905]; CCM2 (IntAct/BioGRID) [PMID 28514442, 33961781]; CCT2 (BioGRID) [PMID 22145905]; CCT3 (BioGRID) [PMID 22145905]; CCT7 (BioGRID) [PMID 22145905]; CCT8 (BioGRID) [PMID 22145905]; CD1A (BioGRID) [PMID 33961781]; CDC34 (BioGRID) [PMID 22145905, 29564676]; CDCA5 (IntAct/DIP/BioGRID/HPRD) [PMID 15837422, 17349791, 21111234, 21987589, 22885700, 23242214 and 6 more]; CDK9 (BioGRID) [PMID 22145905]; CDKN2AIP (BioGRID) [PMID 22145905].
RAD21 interacts with CELSR3 (BioGRID) [PMID 25113559]; CENPA (BioGRID) [PMID 34079125]; CENPC (IntAct) [PMID 20562864]; CFL1 (BioGRID) [PMID 22145905]; CFTR (IntAct) [PMID 36012204]; CHD3 (BioGRID) [PMID 12198550, 35831314]; CHD4 (BioGRID) [PMID 22145905]; CHMP4C (BioGRID) [PMID 31586073]; CHTF18 (BioGRID) [PMID 12930902]; CIB2 (BioGRID) [PMID 33961781]; CIC (BioGRID) [PMID 29844126]; CIT (BioGRID) [PMID 31586073]; CITED1 (BioGRID) [PMID 33961781]; CLASP2 (BioGRID) [PMID 22145905]; CLU (BioGRID) [PMID 22145905]; COIL (BioGRID) [PMID 34079125]; COMMD1 (IntAct/BioGRID) [PMID 28514442]; COMMD5 (BioGRID) [PMID 33961781]; COPB1 (BioGRID) [PMID 35831314]; COPB2 (BioGRID) [PMID 35831314]; CP (BioGRID) [PMID 22145905]; CPNE5 (IntAct/BioGRID) [PMID 28514442, 33961781]; CPNE9 (BioGRID) [PMID 33961781]; CPS1 (BioGRID) [PMID 22145905]; CST9L (BioGRID) [PMID 33961781].
RAD21 interacts with CSTA (BioGRID) [PMID 22145905]; CSTB (BioGRID) [PMID 22145905]; CTCF (IntAct/BioGRID) [PMID 18219272, 35954396]; CTPS1 (BioGRID) [PMID 22145905]; CTSG (BioGRID) [PMID 22145905]; CTTN (BioGRID) [PMID 22145905]; CTTNBP2 (BioGRID) [PMID 22145905]; CUL4A (BioGRID) [PMID 22145905]; DAPK3 (BioGRID) [PMID 22145905]; DDB1 (BioGRID) [PMID 22145905]; DDX3X (BioGRID) [PMID 22145905]; DDX47 (BioGRID) [PMID 31010829]; DEK (BioGRID) [PMID 22145905]; DHX9 (BioGRID) [PMID 22145905]; DIP2B (BioGRID) [PMID 22145905]; DISC1 (IntAct/BioGRID) [PMID 17043677, 31413325]; DNAJB1 (BioGRID) [PMID 33957083]; DNAJB4 (BioGRID) [PMID 22145905]; DNAJC9 (BioGRID) [PMID 33957083]; DUSP14 (HPRD) [PMID 17112726, 17113138, 17349791]; DYNLT1 (BioGRID) [PMID 22145905]; EED (BioGRID) [PMID 24457600]; EEF1D (BioGRID) [PMID 22145905]; EFTUD2 (BioGRID) [PMID 28515276]; EIF2S1 (BioGRID) [PMID 22145905].
RAD21 interacts with EIF2S3 (BioGRID) [PMID 22145905]; EIF3A (BioGRID) [PMID 22145905]; EIF3B (BioGRID) [PMID 22145905]; EIF3C (BioGRID) [PMID 22145905]; EIF3D (BioGRID) [PMID 22145905]; EIF3F (BioGRID) [PMID 22145905]; EIF3I (BioGRID) [PMID 22145905]; EIF4A1 (BioGRID) [PMID 22145905]; EIF4G1 (BioGRID) [PMID 22145905]; ESPL1 (IntAct/DIP) [PMID 15737063]; ESR1 (IntAct/BioGRID) [PMID 31527615]; ESR2 (BioGRID) [PMID 29509190]; ETV3 (IntAct/BioGRID) [PMID 35140242]; EVL (BioGRID) [PMID 22145905]; EVX1 (BioGRID) [PMID 22145905]; EWSR1 (BioGRID) [PMID 22145905]; EZH2 (BioGRID) [PMID 27634302]; FAM120A (BioGRID) [PMID 35831314]; FANCD2 (BioGRID) [PMID 31180492]; FASN (BioGRID) [PMID 22145905]; FBXW7 (BioGRID) [PMID 29346117]; FEN1 (BioGRID) [PMID 22145905]; FGFR3 (IntAct/BioGRID) [PMID 35384245]; FHL3 (IntAct/BioGRID) [PMID 22145905, 25416956, 31515488]; FLNB (BioGRID) [PMID 22145905].
RAD21 interacts with FLT1 (IntAct/BioGRID) [PMID 35384245]; FLT3 (IntAct/BioGRID) [PMID 35384245]; FMO2 (BioGRID) [PMID 22242598]; FOCAD (BioGRID) [PMID 22145905]; FTL (BioGRID) [PMID 33961781]; G3BP1 (BioGRID) [PMID 22145905, 26777405]; GAPVD1 (BioGRID) [PMID 22145905]; GNL1 (BioGRID) [PMID 22145905]; GOLGA7 (BioGRID) [PMID 33961781]; GP9 (BioGRID) [PMID 33961781]; GTPBP1 (BioGRID) [PMID 22145905]; H1-3 (BioGRID) [PMID 22145905]; H1-5 (BioGRID) [PMID 22145905]; H2AJ (BioGRID) [PMID 22145905]; H2BC3 (BioGRID) [PMID 27248496]; H3-3A (BioGRID) [PMID 36089195]; H3-3B (BioGRID) [PMID 36089195]; H3C1 (IntAct/BioGRID) [PMID 26527279, 29568061]; H3C10 (IntAct/BioGRID) [PMID 26527279, 29568061]; H3C11 (IntAct/BioGRID) [PMID 26527279, 29568061]; H3C12 (IntAct/BioGRID) [PMID 26527279, 29568061]; H3C2 (IntAct/BioGRID) [PMID 26527279, 29568061]; H3C3 (IntAct/BioGRID) [PMID 26527279, 29568061]; H3C4 (IntAct/BioGRID) [PMID 26527279, 29568061]; H3C6 (IntAct/BioGRID) [PMID 26527279, 29568061].
RAD21 interacts with H3C7 (IntAct/BioGRID) [PMID 26527279, 29568061]; H3C8 (IntAct/BioGRID) [PMID 26527279, 29568061]; H4C1 (BioGRID) [PMID 22145905, 27248496, 30804502]; H4C11 (BioGRID) [PMID 22145905, 27248496, 30804502]; H4C12 (BioGRID) [PMID 22145905, 27248496, 30804502]; H4C13 (BioGRID) [PMID 22145905, 27248496, 30804502]; H4C14 (BioGRID) [PMID 22145905, 27248496, 30804502]; H4C15 (BioGRID) [PMID 22145905, 27248496, 30804502]; H4C16 (BioGRID) [PMID 22145905, 27248496, 30804502]; H4C2 (BioGRID) [PMID 22145905, 27248496, 30804502]; H4C3 (BioGRID) [PMID 22145905, 27248496, 30804502]; H4C4 (BioGRID) [PMID 22145905, 27248496, 30804502]; H4C5 (BioGRID) [PMID 22145905, 27248496, 30804502]; H4C6 (BioGRID) [PMID 22145905, 27248496, 30804502]; H4C8 (BioGRID) [PMID 22145905, 27248496, 30804502]; H4C9 (BioGRID) [PMID 22145905, 27248496, 30804502]; HAND2 (IntAct/BioGRID) [PMID 30021884, 31010829]; HDAC1 (BioGRID) [PMID 35831314]; HDAC2 (BioGRID) [PMID 35831314]; HECW2 (BioGRID) [PMID 24163370]; HFE (BioGRID) [PMID 33961781]; HLA-DRA (BioGRID) [PMID 33961781]; HMGN5 (BioGRID) [PMID 35271311]; HNRNPA3 (BioGRID) [PMID 22145905]; HNRNPH2 (BioGRID) [PMID 22145905].
RAD21 interacts with HNRNPU (BioGRID) [PMID 22145905]; HSD17B1 (BioGRID) [PMID 33961781]; HSD17B8 (BioGRID) [PMID 22145905]; HSP90AA1 (BioGRID) [PMID 22145905]; HSP90AB1 (BioGRID) [PMID 22145905]; HSPA1A (BioGRID) [PMID 32687490]; HSPA1B (BioGRID) [PMID 32687490]; HSPA7 (BioGRID) [PMID 32687490]; HSPA8 (BioGRID) [PMID 31010829]; HULC (BioGRID) [PMID 32572027]; IL7R (BioGRID) [PMID 22145905]; ITGAM (BioGRID) [PMID 22145905]; KIF3B (BioGRID) [PMID 22145905]; KLF16 (IntAct/BioGRID) [PMID 35140242]; KLF8 (IntAct/BioGRID) [PMID 35140242]; KLHL20 (BioGRID) [PMID 33961781]; KPNA1 (BioGRID) [PMID 33961781]; KPNA2 (BioGRID) [PMID 35831314]; KPNB1 (BioGRID) [PMID 22145905]; LHX1 (IntAct/BioGRID) [PMID 35140242]; LHX2 (IntAct/BioGRID) [PMID 35140242]; LRPPRC (BioGRID) [PMID 22145905]; LRRK2 (IntAct) [PMID 31046837]; MAD2L2 (BioGRID) [PMID 30154076]; MBD2 (BioGRID) [PMID 35831314].
RAD21 interacts with MBD3 (BioGRID) [PMID 35831314]; MCM2 (BioGRID) [PMID 22145905]; MCM3 (BioGRID) [PMID 22145905]; MCM4 (BioGRID) [PMID 22145905, 26344197]; MCM7 (BioGRID) [PMID 22145905, 26344197, 35831314]; MEA1 (BioGRID) [PMID 22939629]; MEN1 (BioGRID) [PMID 35850772]; MESP1 (BioGRID) [PMID 36413948]; MIER1 (IntAct/BioGRID) [PMID 26496610]; MMP26 (BioGRID) [PMID 33961781]; MPO (BioGRID) [PMID 22145905]; MSH2 (BioGRID) [PMID 22939629]; MSH6 (BioGRID) [PMID 26344197]; MSRB2 (BioGRID) [PMID 22145905]; MT-CO2 (BioGRID) [PMID 22145905]; MTA1 (BioGRID) [PMID 35831314]; MTA2 (BioGRID) [PMID 35831314]; MTA3 (BioGRID) [PMID 22075476]; MTREX (BioGRID) [PMID 22145905]; MUC16 (IntAct/BioGRID) [PMID 26496610]; MXI1 (BioGRID) [PMID 29507620]; MYB (IntAct/BioGRID) [PMID 35140242]; MYC (BioGRID) [PMID 36424410]; MYL6 (BioGRID) [PMID 35831314]; NAA15 (BioGRID) [PMID 22145905].
RAD21 interacts with NAA40 (BioGRID) [PMID 33916271]; NACA (BioGRID) [PMID 22145905]; NAP1L1 (BioGRID) [PMID 22145905]; NCAPD2 (BioGRID) [PMID 22145905]; NCAPG (BioGRID) [PMID 22145905]; NFIX (IntAct/BioGRID) [PMID 35140242]; NIPBL (BioGRID) [PMID 22939629]; NPAT (BioGRID) [PMID 22145905]; NR2C2 (BioGRID) [PMID 30463901]; NSMCE2 (BioGRID) [PMID 22751501]; NTRK1 (BioGRID) [PMID 25921289]; NUMA1 (HPRD) [PMID 11590136]; OLA1 (BioGRID) [PMID 22145905]; OR1E2 (BioGRID) [PMID 22145905]; OSBP (BioGRID) [PMID 22145905]; PARP1 (BioGRID) [PMID 34079125]; PAX6 (IntAct/BioGRID) [PMID 35140242]; PCNA (BioGRID) [PMID 22145905, 22939629, 26344197]; PDS5A (IntAct/DIP/BioGRID/HPRD) [PMID 11590136, 15855230, 17112726, 17113138, 17349791, 22145905 and 5 more]; PDS5B (IntAct/DIP/BioGRID/HPRD) [PMID 15855230, 17112726, 17113138, 17349791, 22145905, 22293751 and 6 more]; PDZD2 (BioGRID) [PMID 22145905]; PFKL (BioGRID) [PMID 22145905]; PGK1 (BioGRID) [PMID 22145905]; PHACTR4 (BioGRID) [PMID 22145905]; PIGR (BioGRID) [PMID 22145905].
RAD21 interacts with PIN4 (BioGRID) [PMID 22939629]; PIP5K1A (IntAct/BioGRID) [PMID 26186194, 28514442]; PIP5K1P1 (BioGRID) [PMID 33961781]; PIPSL (BioGRID) [PMID 33961781]; PKD1L2 (BioGRID) [PMID 33961781]; PLEKHA4 (BioGRID) [PMID 31091453]; POGZ (IntAct) [PMID 20562864]; POLR1G (BioGRID) [PMID 34079125]; PPM1D (BioGRID) [PMID 22145905]; PPP1R15A (BioGRID) [PMID 22145905]; PPP1R15B (BioGRID) [PMID 22145905]; PRKDC (BioGRID) [PMID 22145905, 22939629]; PRPF31 (BioGRID) [PMID 31010829]; PRPS2 (BioGRID) [PMID 33961781]; PSMC1 (BioGRID) [PMID 22145905]; PSMC2 (IntAct/BioGRID) [PMID 26186194, 28514442, 33961781]; PSMD2 (BioGRID) [PMID 22145905]; PSPC1 (BioGRID) [PMID 22145905]; PTEN (BioGRID) [PMID 31685992]; PTGES3L-AARSD1 (IntAct/BioGRID) [PMID 28514442, 33961781]; RABIF (BioGRID) [PMID 33961781]; RAN (BioGRID) [PMID 22145905]; RBBP4 (BioGRID) [PMID 35831314]; RBBP7 (BioGRID) [PMID 35831314]; RCHY1 (BioGRID) [PMID 34091597].
RAD21 interacts with REC8 (BioGRID) [PMID 33961781]; RFC3 (BioGRID) [PMID 22145905]; RING1 (BioGRID) [PMID 36413948]; RNASE3 (BioGRID) [PMID 22145905]; RNF123 (BioGRID) [PMID 22145905]; RNF2 (BioGRID) [PMID 24457600]; RPA1 (BioGRID) [PMID 24332808]; RPA2 (BioGRID) [PMID 24332808]; RPA3 (BioGRID) [PMID 24332808]; RPL10 (BioGRID) [PMID 22145905]; RPL11 (BioGRID) [PMID 22145905]; RPL13 (BioGRID) [PMID 22145905]; RPL13P12 (BioGRID) [PMID 22145905]; RPL17 (BioGRID) [PMID 22145905]; RPL22 (BioGRID) [PMID 22145905]; RPL22L1 (BioGRID) [PMID 22145905]; RPL23 (BioGRID) [PMID 22145905]; RPL23A (BioGRID) [PMID 22145905]; RPL30 (BioGRID) [PMID 22145905]; RPL35A (BioGRID) [PMID 22145905]; RPL5 (BioGRID) [PMID 22145905]; RPL6 (BioGRID) [PMID 22145905]; RPS10 (BioGRID) [PMID 22145905]; RPS11 (BioGRID) [PMID 22145905]; RPS13 (BioGRID) [PMID 22145905].
RAD21 interacts with RPS14 (BioGRID) [PMID 22145905]; RPS15A (BioGRID) [PMID 22145905]; RPS16 (BioGRID) [PMID 22145905]; RPS17 (BioGRID) [PMID 22145905]; RPS18 (BioGRID) [PMID 22145905]; RPS19 (BioGRID) [PMID 22145905]; RPS2 (BioGRID) [PMID 22145905]; RPS20 (BioGRID) [PMID 22145905]; RPS21 (IntAct/BioGRID) [PMID 26496610]; RPS25 (BioGRID) [PMID 22145905]; RPS26P11 (BioGRID) [PMID 22145905]; RPS27A (BioGRID) [PMID 22145905]; RPS3 (BioGRID) [PMID 22145905]; RPS3A (BioGRID) [PMID 22145905]; RPS4X (BioGRID) [PMID 22145905]; RPS5 (BioGRID) [PMID 22145905]; RPS6 (BioGRID) [PMID 22145905]; RPS6KA1 (BioGRID) [PMID 31678930]; RPS7 (BioGRID) [PMID 22145905]; S100A9 (BioGRID) [PMID 22145905]; SARS2 (BioGRID) [PMID 22145905]; SEPTIN1 (BioGRID) [PMID 22145905]; SERPINB1 (BioGRID) [PMID 22145905]; SETD3 (BioGRID) [PMID 22145905]; SF3A3 (BioGRID) [PMID 22939629].
RAD21 interacts with SF3B3 (BioGRID) [PMID 31010829, 35831314]; SFPQ (BioGRID) [PMID 22145905]; SGO1 (IntAct/DIP) [PMID 23242214, 25173175, 29263825]; SH3GL1 (BioGRID) [PMID 35831314]; SIRT6 (BioGRID) [PMID 24169447]; SIRT7 (BioGRID) [PMID 22586326]; SLCO1A2 (BioGRID) [PMID 28514442, 33961781]; SLX4 (BioGRID) [PMID 37071664]; SMARCA5 (BioGRID/HPRD) [PMID 12198550, 35831314]; SMC1A (IntAct/DIP/BioGRID/HPRD) [PMID 10931856, 11590136, 15737063, 17112726, 17113138, 17349791 and 16 more]; SMC1B (IntAct/BioGRID) [PMID 26344197, 28514442, 33961781]; SMC2 (IntAct/BioGRID) [PMID 17113138, 22145905]; SMC3 (IntAct/DIP/BioGRID/HPRD) [PMID 10931856, 11590136, 15737063, 15855230, 16802858, 17112726 and 19 more]; SMC4 (BioGRID) [PMID 22145905]; SMR3B (BioGRID) [PMID 22145905]; SNW1 (IntAct/BioGRID) [PMID 20467437, 22939629]; SOX2 (IntAct/BioGRID) [PMID 35140242]; SRRM1 (BioGRID) [PMID 16159877]; SSU72 (IntAct/BioGRID) [PMID 20818333]; STAG1 (IntAct/DIP/BioGRID/HPRD) [PMID 10931856, 11076961, 11590136, 15737063, 17112726, 17113138 and 13 more]; STAG2 (IntAct/DIP/BioGRID/HPRD) [PMID 10931856, 11590136, 15737063, 17112726, 17113138, 17349791 and 20 more]; STIP1 (BioGRID) [PMID 33239621]; STX10 (BioGRID) [PMID 22145905]; SUCLA2 (IntAct/BioGRID) [PMID 28514442, 33961781]; SUMO2 (BioGRID) [PMID 32786267].
RAD21 interacts with SUZ12 (BioGRID) [PMID 27634302]; SYNCRIP (BioGRID) [PMID 22145905]; TCF15 (BioGRID) [PMID 22145905]; TERF2IP (BioGRID) [PMID 34079125]; TFG (BioGRID) [PMID 22145905]; THBS3 (IntAct/BioGRID) [PMID 26186194, 28514442, 33961781]; THSD7A (BioGRID) [PMID 22145905]; TIPARP (BioGRID) [PMID 35439318]; TMPO (BioGRID) [PMID 22145905]; TMSB4X (BioGRID) [PMID 22145905]; TNFRSF14 (BioGRID) [PMID 22145905]; TOMM70 (IntAct) [PMID 36217030]; TOP3A (BioGRID) [PMID 22145905]; TOR1AIP2 (IntAct/BioGRID) [PMID 28514442, 33961781]; TPM3 (BioGRID) [PMID 22145905]; TPR (BioGRID) [PMID 22145905]; TRAIP (BioGRID) [PMID 22145905]; TRAP1 (BioGRID) [PMID 22145905]; TRIM43 (BioGRID) [PMID 30420784]; TRIM67 (BioGRID) [PMID 36215168]; TUBA1A (IntAct/BioGRID) [PMID 29568061]; TUBB4B (BioGRID) [PMID 22145905]; UBA1 (BioGRID) [PMID 22145905]; UBA52 (BioGRID) [PMID 22145905]; UBB (BioGRID) [PMID 22145905].
RAD21 interacts with UBC (BioGRID) [PMID 22145905, 31010829]; UBE2L6 (BioGRID) [PMID 22145905]; UBE2O (BioGRID) [PMID 22145905]; UBE3C (BioGRID) [PMID 22145905]; UNK (BioGRID) [PMID 25737280]; USP13 (IntAct/BioGRID) [PMID 28514442, 33334891, 33961781]; USP37 (BioGRID) [PMID 26299517]; USP47 (IntAct/BioGRID) [PMID 28514442, 33961781]; VSIG4 (BioGRID) [PMID 33961781]; WAPL (IntAct/DIP/BioGRID) [PMID 17112726, 17113138, 20360068, 22145905, 23242214, 25173175 and 5 more]; WFDC5 (BioGRID) [PMID 17112726]; WNT2B (BioGRID) [PMID 22145905]; XIRP2 (BioGRID) [PMID 22145905]; YBX1 (BioGRID) [PMID 22145905]; YEATS2 (BioGRID) [PMID 22145905]; YY1 (IntAct/BioGRID) [PMID 35140242]; ZNF330 (BioGRID) [PMID 34079125]; ZNF80 (BioGRID) [PMID 22145905]; ZRANB1 (BioGRID) [PMID 35944360].
RAD21 is in a complex with BAZ1A (CORUM) [PMID 12198550]; CDCA5 (CORUM) [PMID 15837422]; CHD3 (CORUM) [PMID 12198550]; DDX11 (CORUM) [PMID 17105772]; HDAC1 (CORUM) [PMID 12198550]; HDAC2 (CORUM) [PMID 12198550]; MBD2 (CORUM) [PMID 12198550]; MBD3 (CORUM) [PMID 12198550]; MTA1 (CORUM) [PMID 12198550]; MTA2 (CORUM) [PMID 12198550]; PDS5A (CORUM) [PMID 15837422]; PDS5B (CORUM) [PMID 15837422]; RBBP4 (CORUM) [PMID 12198550]; RBBP7 (CORUM) [PMID 12198550]; SMARCA5 (CORUM) [PMID 12198550]; SMC1A (IntAct/CORUM) [PMID 10931856, 11076961, 11250156, 12198550, 14681455, 15837422 and 3 more]; SMC1B (IntAct) [PMID 14681455, 24797474, 30479058, 32409525]; SMC3 (IntAct/CORUM) [PMID 10931856, 11076961, 11250156, 12198550, 14681455, 15837422 and 4 more]; STAG1 (IntAct/CORUM) [PMID 10931856, 11076961, 11250156, 12198550, 14681455, 32409525]; STAG2 (IntAct/CORUM) [PMID 10931856, 11076961, 11250156, 12198550, 14681455, 30479058 and 1 more]; STAG3 (IntAct) [PMID 14681455, 24797474, 30479058, 32409525].